Transcription factor: AEBP1 (AE binding protein 1)
Species: Homo sapiens
Database: ChEA3 tissue library, breast
Content: genes co-expressed with the factor in samples of this tissue

Co-expressed genes (300):
C1QTNF5, THBS2, BGN, COL1A1, MXRA8, SFRP2, CTSK, ISLR, COL6A2, PDGFRB, HTRA3, COL6A1, COL10A1, EMILIN1, MMP2, PODN, COMP, CILP, COL1A2, SERPINF1, MMP11, NBL1, OLFML2B, NFATC4, PCOLCE,
ADAMTS2, SERPING1, TMEM119, TMEM204, CLEC11A, LRRC15, C1S, C1R, LUM, COL8A2, SSC5D, EFEMP2, STAB1, COL3A1, CILP2, RCN3, COL18A1, VASH1, CRISPLD2, FCGRT, TCF4, MXRA5, ASPN, PLVAP, ANTXR1,
SPARCL1, DCN, SFRP4, SPON1, DCHS1, SHC2, ARHGEF25, ENG, CMTM3, DACT1, HIC1, ZSCAN18, PRRX1, HDAC7, COL16A1, TNFRSF14, IGFBP7, COL5A2, SLCO2B1, RAB3IL1, ANGPTL2, C1QC, THY1, GLIS2, HEYL,
COL5A1, ADAMTS10, CTHRC1, DPYSL3, CSF1R, PHLDB1, ARHGAP1, TMEM176B, NKD2, ADCY4, PDGFRL, NID1, ADGRA2, TSHZ3, LMCD1, ADAM33, SORBS3, MFAP4, NISCH, SPARC, CD74, RAMP2, FHIP2B, LTBP3, DLL4,
ACVRL1, NFIC, FIBIN, DNM1, CD93, TIMP2, GAS1, PCED1A, PCDH12, GLT8D2, CYGB, SMOC2, GABBR1, PTP4A3, LOXL1, JCAD, ADAMTSL2, CACNA1C, SH3PXD2B, HLA-DRB1, PPP1R12C, STAT6, TNS2, ADAP2, IRAG1,
C1QB, ZDHHC1, LGALS9, C1RL, STAT2, SCARF2, PECAM1, ACTA2, ZFP36L1, OMD, COL6A3, TTLL3, CCDC80, SLC22A17, EVA1B, NUCB1, TIMP3, COL5A3, CPXM2, PIP5K1C, DMPK, FES, MTMR9LP, RAI2, CDH11,
ECHDC2, POSTN, CLEC14A, CERCAM, CTSO, ARHGEF17, PALD1, CD34, PLEKHO2, ITGB5, ARHGEF40, MIB2, FBLN1, COL15A1, LRRC32, CPZ, IKBKB, LZTR1, SPI1, OLFML1, TCIRG1, MCF2L, DIPK2B, ACE, NPIPA1,
TMEM198B, GRAMD1A, SPPL2B, CDH5, ADGRL4, NOTCH4, SELENON, GSDMD, TPCN1, HSPA12B, LENG8, FBXL7, RERE, A2M, PDGFRA, ZNF358, MYO15B, SSPN, ZCCHC24, COL4A2, APBB3, GEM, P3H3, DTX3, CD248,
MYL9, ROR2, MEGF6, TMEM259, SNRNP70, HLA-DQB1, HSPG2, LZTS2, ENGASE, ECM2, CALHM2, TPSAB1, TIE1, MAFB, SIX5, C1QTNF6, CPLX1, LRP1, COL14A1, UNC5B, GGT5, H6PD, MEIS3, CALCOCO1, SRPX2,
AHSA2P, WNT2, GJA4, TSC2, PLXDC1, MUM1, INAFM1, LIMS2, GRP, CIRBP, PKD1P6, GAS7, FCGR3A, CLCN7, GIMAP6, LMOD1, MAPK8IP3, MS4A7, SHFL, SLC49A3, ITGBL1, YPEL3, APOE, PODNL1, SH2D3C,
ARHGEF15, TSPOAP1, SMARCD3, SLC38A10, AC255361.1, FILIP1L, YJU2B, LAMA4, MMP19, RFNG, TBX3, FMNL3, DOCK6, LPAR6, GIMAP8, IGF2, PIGQ, SLC27A1, MAP1LC3A, ADAM12, BHLHE40, LAMB2, TGFB1I1, RNASE1, ADRA2A,
P4HA3, HLA-DPA1, CHKB, PTPRB, TYK2, DERL3, PKD1, FLT1, CLASRP, COL4A1, MAN2C1, SGCD, THBS3, EXOC3L1, PLD3, ECSCR, WASH2P, TYMP, MMP23B, CROCC, FBLN2, ABHD17A, KDM4B, MMP14, ABTB1
